Set: aspergillosis
Species: Homo sapiens
Database: Harmonizome dataset GeneRIF Biological Term Annotations
Description: An opportunistic mycosis that involves a spectrum of diseases of humans and animals caused by members of the genus Aspergillus infecting lungs, brain, kidney,heart, bone, eyes, sinuses, skin and gastrointestinal tract. It is a serious illnesses in people with a weakened immune system. (Human Disease Ontology, DOID_13564)
Set type: biological term
Association: gene-biological term associations from literature-supported statements describing functions of genes
Measurement: association by literature curation

Genes (26):
TICAM1 TLR1 CLEC7A IFNG AGER MBL2 HLA-DRB1 TLR6 TLR4 IL1B TNFRSF1B CFTR TPMT PTX3 TLR5 CD209 IL10 IL1R1 IL1A HLA-DQB1 TNFRSF1A IL6 CCL17 TLR9 S100B
PLG
